Organism: Gallus gallus
Source: Gene Ontology annotations
Aspect: biological process
Evidence codes: IEA electronic annotation; IMP mutant phenotype

Genes annotated directly (3):
- FN1 (fibronectin 1): involved in, IEA
- PTK2 (protein tyrosine kinase 2): involved in, IMP PMID:15340073
- STK4 (serine/threonine kinase 4): involved in, IEA

GO term: positive regulation of substrate-dependent cell migration, cell attachment to substrate
Any process that activates or increases the frequency, rate or extent of substrate-dependent cell migration, cell attachment to substrate.
Identifier: GO:1904237
Synonyms: positive regulation of substrate-bound cell migration, cell attachment to substrate; up regulation of substrate-bound cell migration, cell attachment to substrate; up regulation of substrate-dependent cell migration, cell attachment to substrate; up-regulation of substrate-bound cell migration, cell attachment to substrate; up-regulation of substrate-dependent cell migration, cell attachment to substrate; upregulation of substrate-bound cell migration, cell attachment to substrate
Parent terms: is a positive regulation of cell-substrate adhesion; is a positive regulation of cell migration; is a regulation of substrate-dependent cell migration, cell attachment to substrate
Regulates: positively regulates substrate-dependent cell migration, cell attachment to substrate
